Organism: Homo sapiens
Source: Harmonizome dataset TISSUES Text-mining Tissue Protein Expression Evidence Scores
Set type: tissue
Association: protein-tissue associations from automated text-mining of biomedical literature
Measurement: association by text-mining

Genes (261):
DNAH8, PLN, ATP2A2, SLN, ATP2A1, ATP2A3, CRNN, CASQ2, RYR1, CASQ1, RYR2, SLC8A1, CALR, ACP3, TRDN, ATP2C1, ITPR1, STIM1, PKP1, ATP8A1, ATP2B1, PIMREG, ALPG, ALPL, ALPP,
ATP2C2, ATP11A, DYM, DSP, CALM3, CALM2, HRC, CALM1, AMIGO1, ITPR3, CSTA, CHCHD4, LYZ, HAX1, FTH1, EXOSC9, MOSPD1, FTL, ASPH, MGAM, AMIGO3, VKORC1L1, HSP90B1, QDPR, MOSPD2,
S100A1, PRKRA, CD68, SLC24A1, HMGCLL1, FXYD1, MTFP1, XBP1, INS, M6PR, KCNIP1, ITPR2, PKP2, MYH6, CLUH, B3GAT1, PKP3, DNM1L, MFN2, ATP2B2, F8, ARPC5L, JUP, DUOXA2, RYR3,
ATF4, CANX, G6PC1, SLC16A1, CACNA1S, TAOK3, CTSC, APMAP, GPR137B, PIEZO1, FCGR2B, WFS1, ALG6, ASB14, VDAC1, CD4, HAVCR1, SRL, P4HB, IER3IP1, NT5E, FN1, RAB1A, ATF6, DECR1,
ERN1, TFRC, OAT, PGM1, EIF2AK3, MATN3, MARCHF7, SLC25A17, RPS23, MOSPD3, ERAP1, TF, LMAN1, PGRMC1, POU2F1, CAT, SLC8B1, PSEN1, NPPA, LETM1, TST, MPI, RAB2A, TNFRSF8, RHBDL1,
CD22, ERP44, CREB3, ARPC5, FPGT, ACHE, TFAM, TMBIM6, TRPV4, LMAN2, BAX, HSPA5, CD34, COPE, ABCB9, HSPA4, TRPC1, SYP, ASGR2, CASP3, NFAT5, ESYT1, MESD, ASGR1, NGFR,
PLB1, LSR, NDUFV2, NDUFA12, MATN4, TRPC3, ALB, IRAG1, ARPP21, TPCN2, ORAI1, MAP3K5, SGMS1, LAMP1, SCARA5, TNF, CR1, JUN, GAPDH, RDH12, NOMO1, RASD1, CREB3L2, TGOLN2, MLEC,
IL1B, TFB2M, EBP, EIF5A, ARPC2, KCND2, TRPC6, AK3, SLC20A1, OPRD1, RPN1, PASK, MIR98, PLP2, CST2, SOD2, MUC21, VDAC3, DSG2, THY1, GLUL, SERP1, SIGMAR1, SEC61A1, COMP,
NPS, ITGAX, CD5, COX4I1, PCSK5, EPB41, CD79A, RPL7, IL2, BHLHA15, CASR, CTSD, PTPRC, ITGA6, CD9, CREB3L4, TOR1A, DNAJC6, ITPKB, ADH6, ATP1A3, CCL4, HTRA2, PLIN5, LHCGR,
HBA1, GYPE, ITCH, DDIT3, MYL9, CLIC4, NCK1, STK39, HBA2, BCHE, MAPK8, AKT1, DGAT2L6, VCAM1, SLC16A4, PHYH, PVALB, BHLHE40, ADCY6, HLA-DRB4, DBH, SDF4, BMAL2, SHANK1, TNC,
CSTB, MX1, TPP2, EIF2AK2, SLC16A3, BHLHE41, AMIGO2, S100G, CLN6, NPY, CALU

Gene set: reticulum
The second compartment of the stomach of a ruminant in which folds of the mucous membrane form hexagonal cells. (BRENDA Tissue and Enzyme Source Ontology, BTO_0000347)
